Cell type: lymphatic endothelial cell, placenta
Species: Homo sapiens
Database: Human Reference Atlas ASCT+B tables
Located in: endometrial lymphatic vessel
Organ: placenta
References: https://doi.org/10.1371/journal.pone.0169849

Gene markers (2):
- PDPN (podoplanin)
- PECAM1 (platelet and endothelial cell adhesion molecule 1)
